arp2/3 complex binding
Homo sapiens, Harmonizome dataset GO Molecular Function Annotations 2015

Interacting selectively and non-covalently with an Arp2/3 complex, a protein complex that contains two actin-related proteins, Arp2 and Arp3, and five novel proteins (ARPC1-5). (Gene Ontology, GO_0071933)

Link: http://amigo.geneontology.org/amigo/term/GO:0071933
Set type: molecular function

Genes (8):
ARPC2, SNX9, CORO1B, GMFB, IQGAP2, GMFG, WHAMM, PICK1
